resistance to chemicals: decreased (papuamide A)
Candida albicans SC5314, Candida Genome Database phenotype annotations

Parent terms: is a resistance to chemicals: decreased

Genes whose perturbation gives this phenotype (1):
- DRS2: null, homozygous diploid, classical genetics PMID:36516161
